Organism: Homo sapiens
Source: Enrichr library Rummagene transcription factors
Set type: gene sets mined from supplementary tables of open-access papers
Resource: https://rummagene.com/

Genes (195):
PGLYRP4, GCNT4, TMOD3, MYD88, SRRM2, SPINT4, ZNF212, MTO1, QDPR, WDSUB1, SLC1A4, EIF3G, OVOL2, NLRP5, RBM39, FBLIM1, POLR3GL, TRIO, AAAS, CYP17A1, CELA2A, ACOXL, GBP2, MPG, IZUMO4,
CASP5, GABARAP, CHST6, SEMG2, SON, RGS19, SMCR8, NDUFS8, LYN, RANBP2, TMEM126B, ATP8A2, CELA2B, SCIN, CHCHD6, RTN4RL1, ANKRD49, NR4A3, CCNB1, BCO2, SIPA1L3, PI15, GANC, IQCC, LDB1,
ZSCAN10, RAB3IL1, MAT1A, CDC42SE1, RPRD2, MET, AGTRAP, CACNB1, MAP3K14, S1PR4, UBR4, AP2B1, ZFYVE26, PCSK9, SH3GL3, STK11, PPIL6, NUDT21, GRB2, DLX2, TEKT4, ING3, TTI2, CDK2AP2, DDIT3,
UGT3A2, PDS5A, PAQR7, NGEF, XPO5, ST3GAL4, TMEM245, TWF2, DQX1, SNRPC, AMZ2, ITGB2, KCNE2, C1S, SLC26A2, COG8, BRD2, RNF166, ASGR2, FABP5P3, ZNF664, OPA3, GARIN1A, CTU2, IL15RA,
SAXO6, THOC1, APPBP2, SF1, ARHGEF11, CLHC1, CD300LB, PPP2R3C, CCDC69, COQ2, SERPINB5, ADAMTS7, ARHGAP45, ABHD5, PROC, CBX8, CASP4, LRG1, FGFBP3, PM20D1, MAGOHB, ELAPOR1, DNASE1L2, GSTM2, TBC1D22A,
TRIB1, PLD1, LIPC, CPB2, EPHB4, FBXO48, TSLIG1, GBP3, SDK2, UQCRFS1, HJV, GBP1, TAF8, ICA1L, FNBP1L, MMP12, DYRK3, HPX, RD3, ADGRF4, MRPL28, OR52N4, DHRS7B, VPS28, UGT3A1,
TNFRSF1A, UQCRFS1P1, IFT80, BATF2, GNL3L, ROR1, TOMM20, CAPN2, BORCS6, NOTCH3, MGAT5, NAGLU, WDR11, TPRN, HAUS6, SLCO2A1, TMBIM6, FAM161B, CSF2RB, B4GALT3, EWSR1, ATG4D, PTP4A1, SYNDIG1L, SLC38A10,
FPGS, VANGL1, CMTR1, IRAG1, NCF4, TST, KNOP1, ALKBH5, SEMG1, CLCF1, EFNA2, FABP5, TGFB2, ENKD1, PIP5K1C, GLDC, CHST5, ADPRS, DUOX1, TCF12

Set: PMC9170563-12885 2022 9665 MOESM3 ESM.docx-0-Candidata Target Genes Of CEBPB CEBPB
Study: PMC9170563
